microRNA set: Cardiomyocyte hypertrophy
Species: Rattus norvegicus
Database: miEAA, MNDR mature

microRNAs (1):
rno-miR-199a-5p
